microRNA set: mir-3617
Organism: Homo sapiens
Source: miEAA, miRBase Family precursor

microRNAs (1):
hsa-mir-3617
